Notch2
Mus musculus, miEAA, NPInter mature

microRNAs (28):
- mmu-miR-101a-3p
- mmu-miR-101b-3p
- mmu-miR-124-3p
- mmu-miR-125a-3p
- mmu-miR-128-3p
- mmu-miR-15b-3p
- mmu-miR-181a-5p
- mmu-miR-1948-3p
- mmu-miR-1982-3p
- mmu-miR-218-2-3p
- mmu-miR-21a-3p
- mmu-miR-21c
- mmu-miR-27a-3p
- mmu-miR-27b-3p
- mmu-miR-29b-3p
- mmu-miR-29c-3p
- mmu-miR-302b-3p
- mmu-miR-302c-3p
- mmu-miR-448-3p
- mmu-miR-466h-5p
- mmu-miR-466j
- mmu-miR-470-3p
- mmu-miR-6370
- mmu-miR-6539
- mmu-miR-677-5p
- mmu-miR-688
- mmu-miR-7220-3p
- mmu-miR-873a-5p
